NONHSAG000093
Homo sapiens, miEAA, NPInter mature

microRNAs (8):
hsa-miR-3139, hsa-miR-493-5p, hsa-miR-296-3p, hsa-miR-670-5p, hsa-miR-485-3p, hsa-miR-744-3p, hsa-miR-6884-5p, hsa-miR-486-3p
